Organism: Homo sapiens
Source: Probes & Drugs

Targets (4):
- SCN10A (sodium voltage-gated channel alpha subunit 10): biochemical pActivity 4.62; cellular pActivity 4.62
- SCN2A (sodium voltage-gated channel alpha subunit 2): biochemical pActivity 5.16; cellular pActivity 5.16
- SCN3A (sodium voltage-gated channel alpha subunit 3): biochemical pActivity 5.16; cellular pActivity 5.16
- SCN9A (sodium voltage-gated channel alpha subunit 9): biochemical pActivity 5.16; cellular pActivity 5.16

Compound: PD190273
